Organism: Mus musculus
Source: Enrichr library MGI Mammalian Phenotype 2017
Set type: genes associated with a phenotype

Genes (35):
Inpp5d Sirt1 Abcb1b Tcra Bmf Ptpn6 Lyn Lat Nfatc2 Nfatc1 Bbs4 Gpr132 Hexb Tnip1 Gnai2 Dlk1 Apoe Rasgrp1 Fasl Nfkbiz Npy1r Fcgr2b Def6 Prap1 Jak1
Zap70 Fas Nfkb1 Bcl2l11 Fkbp11 Efs Itgb2 Cxcr4 Tcirg1 Ppia

Set: MP:0002461 increased immunoglobulin level
